Organism: Homo sapiens
Source: Harmonizome dataset DisGeNET Gene-Disease Associations
Set type: disease
Association: gene-disease associations curated from genetic association studies
Measurement: genetic association by data aggregation from genome-wide association and other genetic association studies

Genes (187):
ABCA2, ABCB1, ABCG2, ACKR3, ACTB, AGAP2, AKT1, AKT2, ALDH1A1, ANGPT1, ANGPT2, ANGPT4, ANO1, AREG, ARHGAP24, ARHGEF7, ARR3, ARSA, ATN1, AXL, AZIN2, B3GAT1, BID, BMP2, BMP3,
BMP4, BMP5, BRAF, CASP1, CASP3, CASP9, CASR, CBLL2, CCND1, CD163, CD274, CD34, CD44, CD68, CDKN2A, CDKN2B, COX8A, CTNNA1, CTNNB1, CTTN, CUX1, CXADR, CXCL16, CXCR6, CYP2E1,
DCAF1, DCX, DES, DLEU7, DMD, EED, EGF, EGFR, ENG, ERBB2, ERBB4, EREG, ETS1, ETV5, EZR, F10, F2, FLT1, FOLH1, FOS, GADL1, GAP43, GAS6, GFAP, GLI1,
GSDMD, GSTP1, HARS1, HCLS1, HGS, HSPA4, IGF1, IGF1R, IL2RB, IL6, KDR, KHSRP, KIT, KRAS, KRT20, KSR1, LATS1, LATS2, LILRB1, LZTR1, MAP2K1, MAP2K2, MAPK3, MBP, MDM2,
MIB1, MKI67, MPZ, MS4A1, MSH4, MSN, MT-CO2, MTOR, MUL1, MVD, MYOC, NCAM1, NES, NF1, NF2, NGF, NHS, NKX2-1, NR1I3, NRG1, PAK1, PDGFD, PDGFRB, PDLIM2, PGR,
PIK3CA, PIK3CB, PIK3CD, PIK3CG, PLAT, PLG, PMP22, POTEF, PRKAR1A, PRKCD, PRKN, PRNP, PSIP1, PTEN, PTGS2, PTK2, PYCARD, RAC1, RASSF1, RDX, RET, RNF43, S100A1, S100B, SCT,
SEMA3F, SEMA6A, SERPINE1, SIGLEC7, SIPA1L2, SMARCB1, SMS, SNCA, SOX10, SPG7, SPP1, SRSF5, SST, STAT3, STAT5A, STAT5B, STS, SUZ12, TAFAZZIN, TCF3, TEK, THSD7A, TIE1, TLE1, TNC,
TNFRSF1B, TNK2, TP53, TP73, TRIM13, TTR, TYR, VCAN, VEGFA, VTN, WT1, WWTR1

Gene list: Neurilemmoma
Link: https://www.disgenet.org/browser/0/1/0/C0027809
